Organism: Xenopus tropicalis
Source: Alliance of Genome Resources disease annotations
Evidence codes: IEA electronic annotation

Associated genes (41):
- ace (angiotensin I converting enzyme): implicated via orthology, IEA based on ACE (Hsa)
- agtr1 (angiotensin II receptor type 1): implicated via orthology, IEA based on AGTR1 (Hsa)
- btn2a1 (butyrophilin subfamily 2 member A1): implicated via orthology, IEA based on BTNL2 (Hsa)
- btnl8 (butyrophilin like 8): implicated via orthology, IEA based on BTNL2 (Hsa)
- ccr2 (chemokine (C-C motif) receptor 2): implicated via orthology, IEA based on CCR2 (Hsa), CCR5 (Hsa)
- cd14 (CD14 molecule): implicated via orthology, IEA based on CD14 (Hsa) | marker via orthology, IEA based on CD14 (Hsa)
- cdkn1a (cyclin-dependent kinase inhibitor 1A): marker via orthology, IEA based on CDKN1A (Hsa)
- cfh (complement factor H): implicated via orthology, IEA based on CFH (Hsa)
- ctla4 (cytotoxic T-lymphocyte associated protein 4): implicated via orthology, IEA based on CTLA4 (Hsa)
- ctsg (cathepsin G): implicated via orthology, IEA based on CMA1 (Hsa)
- ctss (cathepsin S): marker via orthology, IEA based on CTSS (Hsa)
- il18 (interleukin 18 gene 1): marker via orthology, IEA based on IL18 (Hsa)
- LOC100485074 (butyrophilin subfamily 3 member A2): implicated via orthology, IEA based on BTNL2 (Hsa)
- LOC100485233 (putative selection and upkeep of intraepithelial T-cells protein 1 homolog): implicated via orthology, IEA based on BTNL2 (Hsa)
- LOC100494525 (butyrophilin-like protein 10): implicated via orthology, IEA based on BTNL2 (Hsa)
- LOC100495215 (selection and upkeep of intraepithelial T-cells protein 2-like): implicated via orthology, IEA based on BTNL2 (Hsa)
- LOC100495695 (butyrophilin-like protein 8): implicated via orthology, IEA based on BTNL2 (Hsa)
- LOC100496055 (pulmonary surfactant-associated protein D): marker via orthology, IEA based on SFTPD (Hsa)
- LOC100496716 (interleukin-18): marker via orthology, IEA based on IL18 (Hsa)
- LOC100496798 (butyrophilin subfamily 1 member A1): implicated via orthology, IEA based on BTNL2 (Hsa)
- LOC100496876 (selection and upkeep of intraepithelial T-cells protein 2): implicated via orthology, IEA based on BTNL2 (Hsa)
- LOC100497039 (selection and upkeep of intraepithelial T-cells protein 2): implicated via orthology, IEA based on BTNL2 (Hsa)
- LOC100497195 (selection and upkeep of intraepithelial T-cells protein 2): implicated via orthology, IEA based on BTNL2 (Hsa)
- LOC100497496 (coagulation factor XIII B chain): implicated via orthology, IEA based on CFH (Hsa)
- LOC101731430 (selection and upkeep of intraepithelial T-cells protein 2-like): implicated via orthology, IEA based on BTNL2 (Hsa)
- LOC101731445 (butyrophilin-like protein 10): implicated via orthology, IEA based on BTNL2 (Hsa)
- LOC101733331 (butyrophilin subfamily 3 member A2): implicated via orthology, IEA based on BTNL2 (Hsa)
- LOC101733514 (selection and upkeep of intraepithelial T-cells protein 1): implicated via orthology, IEA based on BTNL2 (Hsa)
- LOC101733573 (butyrophilin subfamily 3 member A2): implicated via orthology, IEA based on BTNL2 (Hsa)
- LOC101733623 (selection and upkeep of intraepithelial T-cells protein 2): implicated via orthology, IEA based on BTNL2 (Hsa)
- LOC105945166 (selection and upkeep of intraepithelial T-cells protein 1): implicated via orthology, IEA based on BTNL2 (Hsa)
- LOC116407923 (interferon alpha-4-like): implicated via orthology, IEA based on IFNA17 (Hsa)
- LOC116407943 (uncharacterized LOC116407943): implicated via orthology, IEA based on IFNA17 (Hsa)
- LOC116408033 (interferon omega-1-like): implicated via orthology, IEA based on IFNA17 (Hsa)
- mhc1-uaa (major histocompatibility complex, class I, UA alpha chain): implicated via orthology, IEA based on HLA-B (Hsa)
- mhc1-uca (major histocompatibility complex, class 1, UC alpha chain): implicated via orthology, IEA based on HLA-B (Hsa)
- mhc2-dab (major histocompatibility complex, class II, DA beta): implicated via orthology, IEA based on HLA-DQB1 (Hsa), HLA-DRB1 (Hsa)
- ptgs2 (prostaglandin-endoperoxide synthase 2): marker via orthology, IEA based on PTGS2 (Hsa) | implicated via orthology, IEA based on PTGS2 (Hsa)
- slc11a1 (solute carrier family 11 member 1): implicated via orthology, IEA based on SLC11A1 (Hsa)
- svep1l (sushi, von Willebrand factor type A, EGF and pentraxin domain containing 1 like): implicated via orthology, IEA based on CFH (Hsa)
- XB5952892 (uncharacterized XB5952892): marker via orthology, IEA based on SFTPD (Hsa)

Further genes annotated to more specific terms (51):
abo, abo.2, abo.4, ada, ada.2, apcs.2, apcs.3, bdnf, c3, ccl19, ccl5, ccr7, cftr, crp.1, crp.2, cxcl10, cxcl9, cxcr3.2, cyba, egr1, gc, hmox1, il18r1, LOC100485927, LOC100490971,
LOC100491571, LOC100491742, LOC100491908, LOC100491968, LOC100492134, LOC100492907, LOC100492966, LOC100497762, LOC100497914, LOC101734099, LOC101734865, LOC108646250, LOC116406760, lta, muc1, ngf, nos2, nr3c1, ntf3, ntrk1, sftpa, tgfb1, tlr2, tnc, tnf,
vip

Disease: sarcoidosis
A hypersensitivity reaction type IV disease characterized by the growth of collections of inflammatory cells (granulomas) in multiple organs.
Identifier: DOID:11335
Synonyms: Besnier Boeck disease; Besnier Boeck Schaumann Syndrome; Boeck's Disease; Boeck's Sarcoid; Boeck Disease; Boeck Sarcoid
Parent terms: is a lymphoproliferative syndrome; is a hypersensitivity reaction type IV disease
Child terms with annotated genes: uveoparotid fever (1); pulmonary sarcoidosis (55)
